Organism: Homo sapiens
Source: GTRD 20.06 (part 2 of 2)
Method: at least one ChIP-seq meta-cluster of the factor in the promoter, -1000 to +100 bp from the transcription start site

Bound genes, continued:
MCOLN1, MCPH1, MCPH1-DT, MCRIP2, MCRS1, MCTS1, MCTS2, MDH1, MDH2, MDM4, MEA1, MECR, MED11, MED15, MED18, MED19, MED20, MED22, MED23, MED24, MED25, MED26, MED27, MED29, MED4,
MED6, MED8, MEGF8, MEN1, MEPCE, METAP2, METTL1, METTL13, METTL14, METTL14-DT, METTL15, METTL17, METTL18, METTL23, METTL25, METTL25B, METTL26, METTL2A, METTL3, METTL8, METTL9, MEX3A, MFAP3, MFF, MFF-DT,
MFN1, MFN2, MFSD11, MGAT1, MGME1, MGRN1, MGST3, MICOS13, MICU2, MIGA1, MIMS1, MINCR, MINDY1, MIPEP, MIPEPP3, MIR1302-3, MIR22HG, MIR3124, MIR3181, MIR3190, MIR320A, MIR3928, MIR4453HG, MIR4512, MIR4519,
MIR4638, MIR4664, MIR4727, MIR4734, MIR4754, MIR4795, MIR5087, MIR5091, MIR5188, MIR548AL, MIR548AW, MIR638, MIR6853, MIR7-3, MIR7-3HG, MIR762HG, MIS12, MISFA, MITD1, MITF, MIX23, MKKS, MKRN1, MKRN2, MKRN3,
MKS1, MMACHC, MOCS3, MON1A, MON2, MORF4L1, MORN1, MORN2, MOSMO, MPC2, MPDU1, MPDU1-AS1, MPHOSPH10, MPI, MPLKIP, MRE11, MRFAP1, MRFAP1L1, MRM3, MROH8, MRPL1, MRPL11, MRPL12, MRPL13, MRPL16,
MRPL18, MRPL19, MRPL2, MRPL20, MRPL20-AS1, MRPL21, MRPL22, MRPL24, MRPL27, MRPL3, MRPL30, MRPL32, MRPL33, MRPL34, MRPL35, MRPL36, MRPL38, MRPL39, MRPL40, MRPL42, MRPL43, MRPL44, MRPL46, MRPL47, MRPL48,
MRPL50, MRPL52, MRPL53, MRPL54, MRPL58, MRPL9, MRPS10, MRPS11, MRPS15, MRPS16, MRPS18C, MRPS2, MRPS21, MRPS22, MRPS23, MRPS25, MRPS26, MRPS28, MRPS31, MRPS31P5, MRPS33, MRPS34, MRPS7, MRTO4, MSL3,
MSL3P1, MST1, MTBP, MTERF4, MTF2, MTG1, MTIF2, MTLN, MTM1, MTMR2, MTMR4, MTMR9, MTOR, MTPN, MTR, MTRES1, MTRF1, MTRF1L, MTRR, MTTP, MTX1, MTX2, MTX3, MUL1, MUTYH,
MVB12A, MXI1, MYBBP1A, MYBL1, MYG1, MYL12-AS1, MYL12B, MYL6B, MYO19, MYO1E, MYORG, MZF1, MZT2B, N4BP2L2, NAA15, NAA20, NAA38, NAA60, NAALADL2, NABP2, NACA, NACC1, NAGPA, NARS1, NAT1,
NAT10, NAXD, NBAS, NBR1, NBR2, NCBP1, NCBP2, NCBP2AS2, NCBP3, NCDN, NCLN, NCOA3, NCOA5, NCSTN, NDC1, NDOR1, NDRG3, NDUFA10, NDUFA13, NDUFA2, NDUFA3, NDUFA7, NDUFA9, NDUFAB1, NDUFAF1,
NDUFAF5, NDUFAF6, NDUFAF8, NDUFB10, NDUFB2, NDUFB3, NDUFB5, NDUFB6, NDUFB7, NDUFC1, NDUFC2, NDUFC2-KCTD14, NDUFS2, NDUFS3, NDUFS4, NDUFS6, NDUFS7, NDUFV1, NDUFV1-DT, NEDD8, NEDD8-MDP1, NEIL1, NEK11, NEK5, NELFA,
NELFB, NELFE, NEURL4, NFATC2IP, NFATC3, NFE2L2, NFKB1, NFKBIB, NFKBIL1, NFS1, NFX1, NFXL1, NFYA, NFYB, NGDN, NHLRC3, NHP2, NICN1, NIF3L1, NIP7, NIPSNAP2, NKAIN4, NKAP, NKAPD1, NKIRAS1,
NKIRAS2, NME1, NME1-NME2, NME6, NME7, NMNAT1, NMT1, NOC4L, NOL10, NOL11, NOL12, NOL6, NOL7, NOL8, NOLC1, NOM1, NOP14, NOP53, NOP58, NOP9, NORAD, NOS3, NOSIP, NOXA1, NOXO1,
NPL, NPLOC4, NPRL2, NPW, NR1D1, NR1H2, NR1H3, NR3C1, NR6A1, NRAS, NRF1, NSA2, NSD3, NSFL1C, NSL1, NSMCE2, NSRP1, NSUN2, NSUN4, NSUN5, NSUN6, NT5C3A, NTAN1, NTHL1, NUBP2,
NUCB1, NUCB1-AS1, NUCKS1, NUDCD1, NUDCD3, NUDT12, NUDT13, NUDT21, NUDT5, NUDT9, NUF2, NUMA1, NUP107, NUP153, NUP155, NUP205, NUP214, NUP35, NUP42, NUP43, NUP54, NUP85, NUP88, NUS1, NUTF2,
NUTM2A-AS1, NUTM2B-AS1, NVL, NXT1, NYAP1, OARD1, OAZ3, OCIAD1, ODAD3, ODR4, OGFOD1, OGFOD3, OPA1, OPHN1, ORC4, ORMDL3, OS9, OSBP2, OSBPL11, OSCAR, OSGEPL1, OST4, OTUD4, OTUD7B, OVCA2,
OXLD1, OXNAD1, OXSR1, PA2G4, PABIR1, PABPC1, PACC1, PACRG, PAF1, PAFAH2, PAGR1, PAIP1, PAK1IP1, PAK2, PALB2, PAN2, PANK3, PANK4, PAPOLA, PAQR3, PARG, PARGP1, PARK7, PARL, PARN,
PARP2, PARP6, PARS2, PASK, PATL1, PATL1-DT, PAXBP1, PCBP2, PCED1A, PCGF6, PCID2, PCIF1, PCLAF, PCLO, PCM1, PCNP, PCNX3, PCNX4, PCNX4-DT, PCSK7, PDAP1, PDCD10, PDCD6, PDCD6IP, PDCL3,
PDE4DIP, PDE6D, PDF, PDIA5, PDIA6, PDSS1, PDSS2, PEAK1, PELI1, PEMT, PES1, PET100, PEX10, PEX12, PEX14, PEX26, PEX3, PFDN5, PFDN6, PFKFB2, PFKM, PGAM5, PGAP3, PGBD4, PGGT1B,
PGM2L1, PGS1, PHACTR4, PHAF1, PHB1, PHB2, PHF12, PHF13, PHF20L1, PHF23, PHF8, PHKA2, PHKB, PHLPP1, PHRF1, PI4KB, PIBF1, PICK1, PIDD1, PIERCE1, PIERCE2, PIGB, PIGBOS1, PIGC, PIGG,
PIGL, PIGT, PIGU, PIGV, PIGW, PIH1D1, PIH1D2, PIK3C3, PIKFYVE, PIPOX, PITPNA-AS1, PKN2, PLA2G6, PLAA, PLD3, PLEKHA1, PLEKHA8, PLEKHB1, PLEKHM1P1, PLEKHM3, PLOD3, PLPP6, PLPP7, PMPCA, PMPCB,
PMS2P3, PNISR, PNKD, PNKP, PNPLA4, PNPLA6, POC1A, POGLUT1, POGLUT2, POLA1, POLDIP2, POLE3, POLK, POLL, POLQ, POLR1B, POLR1C, POLR1G, POLR1H, POLR1HASP, POLR2C, POLR2E, POLR2H, POLR2J4, POLR2K,
POLR3A, POLR3B, POLR3D, POLR3E, POLR3F, POLRMT, POM121, POM121C, POMGNT2, POMT2, POP1, PPAN, PPAN-P2RY11, PPCDC, PPEF1, PPIB, PPIG, PPIH, PPIL2, PPIL3, PPIL4, PPIP5K2, PPME1, PPOX, PPP1R11,
PPP1R12B, PPP1R12C, PPP1R13L, PPP1R14B, PPP1R37, PPP1R7, PPP1R8, PPP2R2D, PPP2R3C, PPP2R5B, PPP2R5E, PPP3CC, PPP4R3A, PPP4R3B, PPP4R3B-DT, PPP6C, PPRC1, PRAF2, PRANCR, PRCC, PRDM4, PRELID3A, PRIM1, PRKAB1, PRKAB1-AS1,
PRKAB2, PRKCI, PRKCSH, PRKD3, PRKD3-DT, PRKN, PRKRIP1, PRMT5, PRMT5-DT, PRMT6, PRMT7, PRORP, PROSER1, PROSER3, PRP4K, PRPF18, PRPF19, PRPF3, PRPF31, PRPF38B, PRPF4, PRPF40A, PRPF40B, PRPF6, PRPSAP1,
PRR14, PRR14L, PRR3, PRRG2, PRSS27, PRUNE1, PSCA, PSENEN, PSMA1, PSMA2, PSMA6, PSMB1, PSMB3, PSMB4, PSMB5, PSMB6, PSMB7, PSMC1, PSMC2, PSMC3, PSMC4, PSMC5, PSMD1, PSMD10, PSMD11,
PSMD12, PSMD13, PSMD2, PSMD3, PSMD7, PSMD7-DT, PSMD8, PSMD9, PSME3, PSMF1, PSMG2, PSMG3, PSMG3-AS1, PSTK, PTAR1, PTBP1, PTCD1, PTCD3, PTDSS2, PTMA, PTPA, PTPN11, PTPN21, PTPN23, PTPN23-DT,
PTRH1, PTRHD1, PUF60, PUM3, PURB, PURG, PUS3, PXN-AS1, PYURF, QDPR, QRSL1, QTRT1, QTRT2, R3HCC1, R3HCC1L, R3HDM1, RAB12, RAB18, RAB1A, RAB1B, RAB27A, RAB29, RAB2B, RAB30, RAB30-DT,
RAB3C, RAB5A, RAB5C, RAB5IF, RAB6A, RAB7A, RAB8B, RABAC1, RABL2A, RABL3, RACGAP1, RACK1, RAD1, RAD17, RAD18, RAD23A, RAD51, RAD51AP1, RAD51B, RAD52, RAD9A, RALA, RALBP1, RALGAPA2, RAMACL,
RANBP1, RANBP10, RANBP2, RANGAP1, RARS1, RBBP5, RBBP9, RBL1, RBL2, RBM15B, RBM17, RBM19, RBM25, RBM28, RBM3, RBM38, RBM39, RBM41, RBM45, RBM5, RBM6, RBM8A, RBSN, RCAN1, RCE1,
RCHY1, RCN3, RDH10, RDH11, RDH14, RECQL5, RER1, RETSAT, REXO1, REXO2, REXO4, RFNG, RFX1, RFXANK, RGP1, RGS5, RHOT1, RHOT2, RIC8A, RIC8B, RIDA, RIMOC1, RINT1, RLIG1, RMDN2,
RMDN3, RMP24, RN7SKP114, RN7SKP175, RN7SL521P, RN7SL832P, RNA5SP146, RNA5SP21, RNASEH1, RNASEH1-DT, RNASEH2A, RNASEH2C, RNF10, RNF111, RNF113A, RNF121, RNF123, RNF126, RNF166, RNF185, RNF213-AS1, RNF214, RNF220, RNF34, RNF4,
RNF6, RNMT, RNPC3, RNPC3-DT, RNU1-6P, RNU4ATAC, RNU6-1276P, RNU6-92P, RNU6ATAC, RNU7-27P, RNVU1-21, RNVU1-6, ROMO1, RP9, RPA2, RPA3, RPAIN, RPAP1, RPF1, RPGRIP1L, RPH3AL, RPIA, RPL11, RPL12, RPL13,
RPL13AP5, RPL14, RPL15, RPL17, RPL17-C18orf32, RPL18, RPL18A, RPL19, RPL21, RPL22, RPL23, RPL23A, RPL23AP7, RPL23AP79, RPL26, RPL26L1, RPL26L1-AS1, RPL27, RPL27A, RPL27AP6, RPL29, RPL31, RPL32, RPL32P3, RPL34,
RPL34-DT, RPL35A, RPL36, RPL36AP37, RPL37, RPL38, RPL4, RPL5, RPL6, RPL7, RPL7A, RPL7L1, RPL8, RPLP0, RPLP2, RPN1, RPN2, RPP14, RPP21, RPP30, RPP40, RPRD1B, RPS10, RPS10-NUDT3, RPS11,
RPS12, RPS13, RPS14, RPS15, RPS16, RPS17, RPS18, RPS19, RPS19BP1, RPS20, RPS21, RPS21-DT, RPS23, RPS23P8, RPS25, RPS26, RPS27, RPS27A, RPS28, RPS29, RPS3, RPS3A, RPS4X, RPS5, RPS6KB1,
RPS6KB2, RPS6KC1, RPS7, RPSAP31, RPTOR, RPUSD4, RRM1, RRN3, RRP15, RRP1B, RRP36, RRP8, RRS1, RRS1-DT, RSBN1, RSL24D1, RSRC1, RTCB, RTEL1, RTEL1-TNFRSF6B, RTF2, RTN4IP1, RUBCN, RUFY2, RUSF1,
RUSF1-DT, RUVBL1, RWDD1, RXYLT1, S100PBP, SAAL1, SACK1H, SAMD12, SAMD4B, SAMM50, SAP130, SAP18, SAP30, SAP30-DT, SAP30BP, SAR1B, SARAF, SART1, SART3, SASS6, SBNO1, SCAF1, SCAMP3, SCAMP4, SCAND3,
SCAND3-AS1, SCARNA13, SCARNA16, SCARNA2, SCLY, SCO1, SCRIB, SCRN3, SCYL3, SDAD1, SDCCAG8, SDF4, SDHAF2, SDHAF3, SDHB, SDHD, SDR39U1, SEC11A, SEC11C, SEC13, SEC14L1, SEC22B, SEC24C, SEC61A1, SEC61B,
SEC61G, SEC61G-DT, SECISBP2, SECISBP2L, SEL1L, SELENOF, SELENOI, SELENOO, SELENOOLP, SEM1, SENP1, SENP5, SEPSECS, SEPTIN1, SEPTIN2, SEPTIN7, SEPTIN7-DT, SEPTIN7P13, SEPTIN8, SERBP1, SERP1, SERPINI1, SERTAD3, SERTAD3-AS1, SESN1,
SESN2, SETD1A, SETDB1, SETMAR, SF3A1, SF3A3, SF3B2, SF3B3, SF3B4, SF3B5, SF3B6, SFSWAP, SFXN5, SGF29, SGSM3, SH2B1, SH2D3A, SH2D6, SH2D7, SH3BGRL2, SH3BP5L, SHARPIN, SHLD1, SHLD3, SHMT2,
SHOC2, SHPK, SHPRH, SIKE1, SIPA1L3, SIRAL1, SIRT2, SIRT3, SIRT4, SIRT6, SKIC2, SKIC3, SKIL, SKP1, SKP2, SLC12A6, SLC15A4, SLC17A5, SLC19A1, SLC24A1, SLC25A19, SLC25A27, SLC25A32, SLC25A44, SLC25A53,
SLC27A4, SLC27A5, SLC30A6, SLC30A6-DT, SLC31A2, SLC33A1, SLC33A2, SLC35A1, SLC35B1, SLC35B4, SLC35E1, SLC35E3, SLC35H1, SLC37A3, SLC38A7, SLC38A9, SLC39A13, SLC39A3, SLC39A9, SLC44A1, SLC4A2, SLC5A6, SLC68A1, SLC7A6OS, SLC7A7,
SLC9A1, SLC9D1, SLF1, SLIRP, SLMAP, SLX4IP, SLX9, SMAD5, SMARCAD1, SMARCAD1-DT, SMARCAL1, SMARCD1, SMARCD2, SMARCE1, SMC2, SMCR8, SMG5, SMG7, SMG7-AS1, SMIM13, SMIM26, SMIM30, SMPD4, SMU1, SMUG1,
SNAP47, SNAPC3, SNAPC4, SNAPC5, SNAPIN, SND1, SNF8, SNHG10, SNHG11, SNHG12, SNHG16, SNHG17, SNHG19, SNHG20, SNHG21, SNHG7, SNIP1, SNORA13, SNORA14B, SNORA16A, SNORA21, SNORD101, SNORD12C, SNORD13, SNORD15A,
SNORD18B, SNORD35B, SNORD42B, SNORD54, SNORD58A, SNORD58B, SNORD60, SNORD95, SNRNP200, SNRNP27, SNRNP35, SNRPA1, SNRPA1-DT, SNRPB, SNRPB2, SNRPC, SNRPD1, SNRPD3, SNRPG, SNW1, SNX1, SNX11, SNX12, SNX14, SNX16,
SNX17, SNX27, SNX3, SNX5, SNX8, SOD2, SOS1, SOX2-OT, SOX6, SP140L, SP2, SP4, SPAST, SPATA2, SPC25, SPCS1, SPCS2, SPECC1, SPECC1-DT, SPEF1, SPHK2, SPNS1, SPRYD4, SPSB3, SPTLC1,
SPTY2D1, SRBD1, SRCAP, SRD5A1, SRD5A3-AS1, SRFBP1, SRGAP3, SRM, SRP19, SRP54, SRP72, SRP9, SRPRA, SRPRB, SRRD, SRRM2, SRRM5, SRRT, SRSF10, SRSF11, SRSF2, SSBP1, SSNA1, SSR2, SSR3,
SSRP1, SSU72, SSU72-AS1, ST13, ST3GAL2, ST7L, STAM, STAM-DT, STAMBP, STARD10, STARD3, STAT1, STAU1, STK10, STK25, STK40, STKLD1, STMN1, STMN3, STMP1, STOML1, STOML2, STRADB, STRIP1, STRN,
STX10, STX16, STX16-NPEPL1, STX18, STX18-AS1, STX4, STX8, STXBP5-AS1, STYXL1, SUCLG1, SUCO, SUDS3, SUGCT, SUGP1, SUGT1, SUGT1-DT, SUGT1P3, SUPT4H1, SUPT5H, SUPV3L1, SURF4, SWT1, SYDE1, SYF2, SYMPK,
SYNJ2BP, SYNJ2BP-COX16, SYNRG, SYS1, SYS1-DBNDD2, SZRD1, SZT2, TAB1, TAB2, TAB3, TACC3, TACO1, TAF10, TAF11, TAF12, TAF13, TAF1B, TAF2, TAF3, TAF5L, TAF8, TAF9, TAFA2, TAFAZZIN, TAMM41,
TANGO6, TARDBP, TATDN3, TBC1D14, TBC1D17, TBC1D19, TBC1D2, TBC1D22A, TBC1D22B, TBC1D2B, TBC1D31, TBC1D8, TBC1D8B, TBCD, TBCK, TBL3, TBP, TBPL1, TBX6, TCEA1, TCEA2, TCEANC2, TCOF1, TCP1, TCP11L1,
TCTN1, TDP2, TEDC1, TENT2, TEPSIN, TERF2, TEX261, TFB2M, TFEB, TFIP11, TFIP11-DT, TFPT, TGDS, TGS1, THADA, THAP1, THAP11, THAP2, THAP4, THAP6, THAP7, THAP7-AS1, THBS3, THBS4, THEM4,
THG1L, THOC1, THOC2, THOC3, THOC5, THOC6, THRAP3, THTPA, THUMPD3, THYN1, TIAL1, TIGD1, TIGD4, TIGD5, TIGD6, TIMM10, TIMM10B, TIMM13, TIMM17A, TIMM21, TIMM22, TIMM23, TIMM23B, TIMM29, TIMM44,
TIMM8B, TIMM9, TIMMDC1, TIPRL, TJAP1, TJP3, TKFC, TLE4, TLN1, TLN2, TM9SF1, TM9SF4, TMA16, TMA7, TMCO1, TMED10, TMED2, TMED5, TMED9, TMEM101, TMEM102, TMEM109, TMEM11, TMEM11-DT, TMEM115,
TMEM126A, TMEM127, TMEM128, TMEM129, TMEM131, TMEM147, TMEM147-AS1, TMEM150A, TMEM160, TMEM161A, TMEM167A, TMEM167B, TMEM168, TMEM17, TMEM175, TMEM179B, TMEM183A, TMEM186, TMEM187, TMEM198B, TMEM203, TMEM208, TMEM209, TMEM214, TMEM217,
TMEM222, TMEM230, TMEM242, TMEM245, TMEM248, TMEM258, TMEM260, TMEM33, TMEM39A, TMEM41A, TMEM43, TMEM59, TMEM68, TMEM69, TMEM70, TMEM79, TMEM94, TMEM9B, TMOD3, TMTC3, TMUB1, TMX2, TMX2-CTNND1, TNFAIP1, TNKS,
TNPO2, TNPO3, TNRC6A, TOE1, TOGARAM1, TOMM20, TOMM22, TOMM40, TOMM40L, TOMM5, TOMM6, TOP3A, TOP3B, TOR1A, TOR1AIP1, TOR1AIP2, TOR1B, TOR2A, TOX4, TP53, TPGS1, TPGS2, TPI1P2, TPR, TPRKB,
TPX2, TRABD, TRABD-AS1, TRAF7, TRAK2, TRAP1, TRAPPC10, TRAPPC13, TRAPPC2B, TRAPPC3, TRAPPC4, TRCR1, TRDMT1, TRIAP1, TRIM16, TRIM16L, TRIM2, TRIM23, TRIM4, TRIM41, TRIM44, TRIP10, TRIP11, TRIP12, TRIP13,
TRIP4, TRMT1, TRMT10A, TRMT10B, TRMT10C, TRMT13, TRMT1L, TRMT2A, TRMT44, TRMT6, TRMT61B, TRMU, TRPC4AP, TRUB1, TRUB2, TSACC, TSC1, TSC2, TSC22D2, TSEN15, TSFM, TSG101, TSGA10, TSLIG2, TSLIG3B,
TSN, TSNARE1, TSNAX, TSNAX-DISC1, TSNAX-DT, TSNAXIP1, TSPAN10, TSR1, TSR2, TSR3, TSSC4, TSSK6, TSTD2, TTBK1, TTBK2, TTC1, TTC13, TTC14, TTC14-DT, TTC16, TTC17, TTC23, TTC31, TTC33, TTC4,
TTF1, TTI1, TTI2, TTLL1, TTLL11, TTLL12, TTLL4, TTLL5, TUBB, TUBD1, TUBGCP2, TUBGCP3, TUBGCP6, TUFM, TUSC2, TUT1, TUT7, TVP23B, TWNK, TXLNG, TXNDC12, TXNDC15, TXNDC9, TXNL1, TXNL4A,
TXNL4B, TYK2, TYW2, TYW3, TYW5, U2AF1L4, U2SURP, U2SURP-AS1, UBA1, UBA52, UBAC1, UBALD1, UBAP2, UBAP2L, UBC, UBE2D1, UBE2G1, UBE2G2, UBE2H, UBE2I, UBE2J2, UBE2N, UBE2Q1, UBE2V1, UBE3B,
UBE4A, UBL3, UBL5, UBL7, UBL7-DT, UBOX5, UBP1, UBQLN1, UBQLN1-AS1, UBQLN4, UBR1, UBR2, UBR4, UBR7, UBXN1, UBXN4, UBXN6, UBXN8, UCK1, UCKL1, UEVLD, UFD1, UFM1, UFSP2, UGGT1,
ULK4, UMAD1, UMPS, UNC45A, UNC50, UNK, UPF2, UPF3B, UQCC1, UQCC4, UQCC6, UQCR10, UQCRFS1-DT, UQCRH, URB2, URM1, UROD, USE1, USF1, USP14, USP15, USP16, USP19, USP20, USP30,
USP31, USP35, USP39, USP40, USP42, USP48, USPL1, UTP11, UTP23, UTP25, UTP3, UTP4, VAMP4, VAMP7, VAMP8, VAPA, VARS2, VASP, VCF2, VCPIP1, VDAC2, VEZT, VIPAS39, VIRMA, VIRMA-DT,
VKORC1, VMA12, VMA21, VMA22, VMP1, VPS13B, VPS13B-DT, VPS13D, VPS16, VPS25, VPS28, VPS33B, VPS33B-DT, VPS35L, VPS37A, VPS41, VPS45, VPS4B, VPS50, VPS51, VPS52, VPS53, VPS54, VPS72, VPS9D1,
VRK1, VRK3, VRTN, VTA1, VTI1A, VTI1B, VTRNA1-3, VWA8, VWA8-AS1, WAPL, WAPL-DT, WARS1, WASF1, WASHC3, WASHC4, WASHC5, WBP2, WDCP, WDFY2, WDPCP, WDR11, WDR11-DT, WDR18, WDR24, WDR25,
WDR31, WDR36, WDR37, WDR43, WDR45, WDR46, WDR53, WDR59, WDR7, WDR70, WDR74, WDR75, WDR81, WDR83, WDR83OS, WDR87, WDR89, WDTC1, WEE2-AS1, WHR1, WIPF2, WIZ, WNK1, WRAP53, WRAP73,
WRN, WRNIP1, WTAP, WWOX, WWP2, XAB2, XNDC1N, XPNPEP3, XPO4, XPO6, XPO7, XPOT, XRCC4, XRCC5, XRN1, XRN2, XRRA1, XTBD1, YAE1, YAE1-DT, YARS1, YARS2, YBEY, YIPF2, YIPF3,
YJU2, YKT6, YLPM1, YME1L1, YOD1, YTHDF1, YTHDF2, YWHAG, YY1AP1, ZBED6, ZBED8L, ZBTB11, ZBTB11-AS1, ZBTB17, ZBTB26, ZBTB40, ZBTB43, ZBTB45, ZBTB7A, ZC3H10, ZC3H11A, ZC3H13, ZC3H15, ZC3H18, ZC3H3,
ZC3HC1, ZCCHC4, ZCCHC7, ZCCHC8, ZCCHC9, ZCWPW2, ZDHHC14, ZDHHC16, ZDHHC5, ZDHHC6, ZDHHC7, ZER1, ZFAND2A, ZFAND2A-DT, ZFAS1, ZFC3H1, ZFHX2, ZFP1, ZFP14, ZFP2, ZFP37, ZFP62, ZFP90, ZFP91, ZFPL1,
ZFR, ZFX, ZFX-AS1, ZFYVE1, ZFYVE19, ZFYVE26, ZFYVE28, ZGPAT, ZKSCAN1, ZKSCAN4, ZKSCAN5, ZKSCAN8, ZMAT2, ZMAT5, ZMPSTE24, ZMYM6, ZNF10, ZNF112, ZNF12, ZNF133, ZNF134, ZNF140, ZNF143, ZNF143-AS1, ZNF146,
ZNF148, ZNF155, ZNF16, ZNF165, ZNF169, ZNF17, ZNF174, ZNF175, ZNF180, ZNF181, ZNF184, ZNF185, ZNF189, ZNF2, ZNF200, ZNF202, ZNF211, ZNF212, ZNF219, ZNF221, ZNF222, ZNF223, ZNF224, ZNF225, ZNF225-AS1,
ZNF226, ZNF227, ZNF229, ZNF23, ZNF230, ZNF230-DT, ZNF232, ZNF232-AS1, ZNF233, ZNF234, ZNF235, ZNF239, ZNF25, ZNF25-DT, ZNF251, ZNF26, ZNF260, ZNF268, ZNF274, ZNF276, ZNF277, ZNF283, ZNF284, ZNF286A, ZNF286B,
ZNF30, ZNF300, ZNF302, ZNF304, ZNF317, ZNF32, ZNF320, ZNF324, ZNF324B, ZNF329, ZNF331, ZNF333, ZNF337, ZNF33A, ZNF341, ZNF341-AS1, ZNF343, ZNF345, ZNF35, ZNF350, ZNF354A, ZNF354B, ZNF358, ZNF37A, ZNF37BP,
ZNF383, ZNF384, ZNF391, ZNF394, ZNF398, ZNF407, ZNF407-AS1, ZNF408, ZNF410, ZNF416, ZNF417, ZNF419, ZNF420, ZNF425, ZNF426, ZNF426-DT, ZNF432, ZNF436, ZNF436-AS1, ZNF444, ZNF446, ZNF449, ZNF45, ZNF451, ZNF460,
ZNF460-AS1, ZNF470, ZNF470-DT, ZNF473, ZNF48, ZNF484, ZNF485, ZNF490, ZNF496, ZNF500, ZNF511, ZNF511-PRAP1, ZNF513, ZNF514, ZNF524, ZNF527, ZNF529, ZNF529-AS1, ZNF540, ZNF544, ZNF546, ZNF547, ZNF548, ZNF550, ZNF552,
ZNF554, ZNF565, ZNF566, ZNF566-AS1, ZNF567, ZNF56P, ZNF571, ZNF572, ZNF573, ZNF576, ZNF580, ZNF581, ZNF584, ZNF585A, ZNF585B, ZNF586, ZNF587, ZNF587B, ZNF589, ZNF592, ZNF594, ZNF594-DT, ZNF596, ZNF598, ZNF599,
ZNF605, ZNF613, ZNF614, ZNF615, ZNF621, ZNF623, ZNF624, ZNF628, ZNF646, ZNF655, ZNF658, ZNF668, ZNF684, ZNF688, ZNF689, ZNF691, ZNF691-DT, ZNF696, ZNF697, ZNF7, ZNF71, ZNF717, ZNF721, ZNF74, ZNF740,
ZNF747, ZNF747-DT, ZNF749, ZNF75D, ZNF76, ZNF764, ZNF767P, ZNF768, ZNF770, ZNF772, ZNF774, ZNF776, ZNF778, ZNF778-DT, ZNF780B, ZNF782, ZNF785, ZNF786, ZNF787, ZNF79, ZNF790, ZNF791, ZNF8, ZNF8-DT, ZNF8-ERVK3-1,
ZNF805, ZNF81, ZNF830, ZNF835, ZNF839, ZNF84, ZNF84-DT, ZNF862, ZNF875, ZNF879, ZNF891, ZNF892, ZNFX1, ZNHIT1, ZNHIT2, ZNHIT3, ZNHIT6, ZNRD2, ZRANB2, ZRANB2-DT, ZRANB3, ZSCAN12, ZSCAN16-AS1, ZSCAN18, ZSCAN2,
ZSCAN20, ZSCAN22, ZSCAN25, ZSCAN32, ZSCAN5A, ZSCAN5A-AS1, ZSCAN9, ZSWIM8, ZSWIM9, ZUP1, ZW10, ZZEF1

Factor: DDX21 (DExD-box helicase 21)
